Organism: Homo sapiens
Source: Harmonizome dataset CTD Gene-Chemical Interactions
Set type: chemical
Association: gene-chemical associations by manual literature curation
Measurement: association by literature curation

Genes (9):
- AKT1 (AKT serine/threonine kinase 1)
- BAD (BCL2 associated agonist of cell death)
- BIRC5 (baculoviral IAP repeat containing 5)
- CASP7 (caspase 7)
- FN1 (fibronectin 1)
- GSK3B (glycogen synthase kinase 3 beta)
- LMNA (lamin A/C)
- PARP1 (poly(ADP-ribose) polymerase 1)
- TGM2 (transglutaminase 2)

Set: KCC 009
Link: http://ctdbase.org/detail.go?type=chem&acc=C510621
